microRNA set: GJA1
Species: Homo sapiens
Database: miEAA, NPInter mature

microRNAs (184):
hsa-miR-139-3p, hsa-miR-519d-3p, hsa-miR-335-3p, hsa-miR-373-3p, hsa-miR-378a-3p, hsa-miR-30a-3p, hsa-miR-562, hsa-miR-653-5p, hsa-miR-758-3p, hsa-miR-372-3p, hsa-miR-7-2-3p, hsa-miR-323a-3p, hsa-miR-4319, hsa-miR-130b-3p, hsa-miR-624-3p, hsa-miR-125a-3p, hsa-miR-573, hsa-miR-3065-3p, hsa-miR-498-5p, hsa-miR-1323, hsa-miR-526b-3p, hsa-miR-106a-3p, hsa-miR-10a-3p, hsa-miR-374b-3p, hsa-miR-454-3p,
hsa-miR-619-3p, hsa-miR-670-3p, hsa-miR-342-3p, hsa-miR-223-3p, hsa-miR-19a-3p, hsa-miR-4310, hsa-miR-186-3p, hsa-miR-135b-3p, hsa-miR-323b-3p, hsa-miR-3163, hsa-miR-520c-3p, hsa-miR-640, hsa-miR-450b-3p, hsa-miR-129-1-3p, hsa-miR-3136-5p, hsa-miR-548f-3p, hsa-miR-519a-3p, hsa-miR-921, hsa-miR-20b-3p, hsa-miR-580-3p, hsa-miR-142-3p, hsa-miR-106b-3p, hsa-miR-514b-3p, hsa-miR-553, hsa-miR-3133,
hsa-miR-495-3p, hsa-miR-613, hsa-miR-145-3p, hsa-miR-4272, hsa-miR-668-3p, hsa-miR-4299, hsa-miR-4278, hsa-miR-29a-3p, hsa-miR-432-3p, hsa-miR-1248, hsa-miR-17-3p, hsa-miR-200c-3p, hsa-miR-300, hsa-miR-4322, hsa-miR-129-2-3p, hsa-miR-3182, hsa-miR-655-3p, hsa-miR-135a-5p, hsa-miR-1267, hsa-miR-382-3p, hsa-miR-519b-3p, hsa-miR-219a-1-3p, hsa-miR-205-3p, hsa-miR-105-3p, hsa-miR-3174,
hsa-miR-1272, hsa-miR-548t-5p, hsa-miR-3666, hsa-miR-29b-2-5p, hsa-miR-125b-2-3p, hsa-miR-222-3p, hsa-miR-125b-1-3p, hsa-miR-137-3p, hsa-miR-214-3p, hsa-miR-628-3p, hsa-miR-2115-3p, hsa-miR-19b-2-5p, hsa-miR-3148, hsa-miR-4325, hsa-miR-144-3p, hsa-miR-20a-3p, hsa-miR-3175, hsa-miR-452-3p, hsa-miR-148a-3p, hsa-miR-4293, hsa-miR-217-5p, hsa-miR-183-3p, hsa-miR-193b-3p, hsa-miR-7-1-3p, hsa-miR-548u,
hsa-miR-297, hsa-miR-429, hsa-miR-19b-1-5p, hsa-miR-421, hsa-miR-1270, hsa-miR-493-3p, hsa-miR-1278, hsa-miR-582-3p, hsa-miR-519c-3p, hsa-miR-449b-3p, hsa-miR-3183, hsa-miR-512-3p, hsa-miR-4275, hsa-miR-4328, hsa-miR-340-3p, hsa-miR-4289, hsa-miR-302c-3p, hsa-miR-1294, hsa-miR-93-3p, hsa-miR-30e-3p, hsa-miR-548g-3p, hsa-miR-499a-3p, hsa-miR-371a-3p, hsa-miR-4282, hsa-miR-548e-3p,
hsa-miR-4254, hsa-miR-381-3p, hsa-miR-548o-3p, hsa-miR-589-3p, hsa-miR-29c-3p, hsa-miR-301b-3p, hsa-miR-4312, hsa-miR-545-3p, hsa-miR-127-3p, hsa-miR-520h, hsa-miR-130a-3p, hsa-miR-4263, hsa-miR-664a-3p, hsa-miR-596, hsa-miR-4265, hsa-miR-1283, hsa-miR-938, hsa-miR-548k, hsa-miR-301a-3p, hsa-miR-514a-3p, hsa-miR-4295, hsa-miR-200a-3p, hsa-miR-578, hsa-miR-590-3p, hsa-miR-607,
hsa-miR-1-3p, hsa-miR-520g-3p, hsa-miR-206, hsa-miR-892a, hsa-miR-3144-3p, hsa-miR-620, hsa-miR-3149, hsa-miR-30d-3p, hsa-miR-548a-3p, hsa-miR-508-3p, hsa-miR-579-3p, hsa-miR-609, hsa-miR-1305, hsa-miR-567, hsa-miR-511-5p, hsa-miR-500a-3p, hsa-miR-576-3p, hsa-miR-548q, hsa-miR-770-5p, hsa-miR-1911-3p, hsa-miR-101-3p, hsa-miR-9-3p, hsa-miR-148b-3p, hsa-miR-616-3p, hsa-miR-33a-3p,
hsa-miR-141-3p, hsa-miR-23b-3p, hsa-miR-4307, hsa-miR-505-3p, hsa-miR-365a-3p, hsa-miR-4318, hsa-miR-320e, hsa-miR-4296, hsa-miR-298
